Organism: Homo sapiens
Source: DisGeNET, all sources
Class: Congenital Abnormality

Score 0.1 to 0.3 (3):
WDR35, SPAG17, AMPD2

Score below 0.1, mostly text-mined (100):
- TUBA1A (tubulin alpha 1a)
- PAFAH1B1 (platelet activating factor acetylhydrolase 1b regulatory subunit 1)
- ADGRG1 (adhesion G protein-coupled receptor G1)
- WDR62 (WD repeat domain 62)
- DAG1 (dystroglycan 1)
- ZIC2 (Zic family zinc finger 2)
- CASK (calcium/calmodulin dependent serine protein kinase)
- DEPDC5 (DEP domain containing 5, GATOR1 subcomplex subunit)
- MTOR (mechanistic target of rapamycin kinase)
- AKT3 (AKT serine/threonine kinase 3)
- RTTN (rotatin)
- ARX (aristaless related homeobox)
- CSF1R (colony stimulating factor 1 receptor)
- FKTN (fukutin)
- GLUL (glutamate-ammonia ligase)
- IL10 (interleukin 10)
- TGIF1 (TGFB induced factor homeobox 1)
- YWHAE (tyrosine 3-monooxygenase/tryptophan 5-monooxygenase activation protein epsilon)
- OFD1 (OFD1 centriole and centriolar satellite protein)
- TUBA1B (tubulin alpha 1b)
- TUBB3 (tubulin beta 3 class III)
- CNNM2 (cyclin and CBS domain divalent metal cation transport mediator 2)
- PRUNE1 (prune exopolyphosphatase 1)
- FKRP (fukutin related protein)
- TUBB (tubulin beta class I)
- ASPM (assembly factor for spindle microtubules)
- ACTG1 (actin gamma 1)
- AKT1 (AKT serine/threonine kinase 1)
- ALDH7A1 (aldehyde dehydrogenase 7 family member A1)
- VPS51 (VPS51 subunit of GARP complex)
- CCND2 (cyclin D2)
- CDC42 (cell division cycle 42)
- COL3A1 (collagen type III alpha 1 chain)
- CRK (CRK proto-oncogene, adaptor protein)
- DCX (doublecortin)
- DLG3 (discs large MAGUK scaffold protein 3)
- DYNC1H1 (dynein cytoplasmic 1 heavy chain 1)
- DNMT3B (DNA methyltransferase 3 beta)
- EMX1 (empty spiracles homeobox 1)
- EMX2 (empty spiracles homeobox 2)
- FGD1 (FYVE, RhoGEF and PH domain containing 1)
- FGFR3 (fibroblast growth factor receptor 3)
- GJB2 (gap junction protein beta 2)
- HNRNPK (heterogeneous nuclear ribonucleoprotein K)
- HTC2 (hypertrichosis 2 (generalized, congenital))
- KCNQ2 (potassium voltage-gated channel subfamily Q member 2)
- KIF2A (kinesin family member 2A)
- KIF5C (kinesin family member 5C)
- L1CAM (L1 cell adhesion molecule)
- LAMB1 (laminin subunit beta 1)
- MEF2C (myocyte enhancer factor 2C)
- NFIA (nuclear factor I A)
- NFIX (nuclear factor I X)
- OTX2 (orthodenticle homeobox 2)
- PAX2 (paired box 2)
- PEX1 (peroxisomal biogenesis factor 1)
- PITX3 (paired like homeodomain 3)
- RELN (reelin)
- RAC3 (Rac family small GTPase 3)
- SHH (sonic hedgehog signaling molecule)
- THBS2 (thrombospondin 2)
- TPO (thyroid peroxidase)
- TUBB2A (tubulin beta 2A class IIa)
- TUBG1 (tubulin gamma 1)
- ZIC1 (Zic family zinc finger 1)
- CDK13 (cyclin dependent kinase 13)
- SGPL1 (sphingosine-1-phosphate lyase 1)
- ARHGEF2 (Rho/Rac guanine nucleotide exchange factor 2)
- GPR52 (G protein-coupled receptor 52)
- SNAP29 (synaptosome associated protein 29)
- IP6K1 (inositol hexakisphosphate kinase 1)
- KATNB1 (katanin regulatory subunit B1)
- WDR4 (WDR4 tRNA N7-guanosine methyltransferase non-catalytic subunit)
- CNOT1 (CCR4-NOT transcription complex subunit 1)
- NEDD4L (NEDD4 like E3 ubiquitin protein ligase)
- CRTC1 (CREB regulated transcription coactivator 1)
- MACF1 (microtubule actin crosslinking factor 1)
- DLL1 (delta like canonical Notch ligand 1)
- GPSM2 (G protein signaling modulator 2)
- POMT2 (protein O-mannosyltransferase 2)
- PDE11A (phosphodiesterase 11A)
- ACTL6B (actin like 6B)
- TUBA8 (tubulin alpha 8)
- BCL11A (BCL11 transcription factor A)
- AHI1 (Abelson helper integration site 1)
- NDE1 (nudE neurodevelopment protein 1)
- ASAP3 (ArfGAP with SH3 domain, ankyrin repeat and PH domain 3)
- POMGNT1 (protein O-linked mannose N-acetylglucosaminyltransferase 1 (beta 1,2-))
- ZC4H2 (zinc finger C4H2-type containing)
- SENP2 (SUMO specific peptidase 2)
- DMRTA2 (DMRT like family A2)
- COL18A1 (collagen type XVIII alpha 1 chain)
- KIRREL3 (kirre like nephrin family adhesion molecule 3)
- ZIC5 (Zic family zinc finger 5)
- IP6K3 (inositol hexakisphosphate kinase 3)
- WDR81 (WD repeat domain 81)
- B3GALNT2 (beta-1,3-N-acetylgalactosaminyltransferase 2)
- ANO5 (anoctamin 5)
- TUBB2B (tubulin beta 2B class IIb)
- IQCJ-SCHIP1 (IQCJ-SCHIP1 readthrough)

Disease: Congenital anomaly of brain
UMLS: C0266449
